Organism: Mus musculus
Source: Enrichr library MGI Mammalian Phenotype Level 4 2024
Set type: genes associated with a phenotype
Resource: http://www.informatics.jax.org/

Genes (16):
Col4a4 Cln3 Hsd11b2 Agtr1a Adcy6 Klhl3 Vav3 Wnk4 CYP4A11 Grn Akr1b1 Slc4a11 Adamts1 Upk2 Scnn1g Agt

Gene set: Decreased Urine Potassium Level MP:0005618
